larval fat body
Drosophila melanogaster, FlyBase phenotype annotations (phenotypic class, or the anatomical structure affected)

Genes whose perturbation gives this phenotype (1):
- SkpA (SKP1-related A): SkpA<1> PMID:12730292
